# PMC10453069__F2

Organism: Homo sapiens
Source: Harmonizome dataset PFOCR Pathway Figure Associations 2024
Set type: pathway
Association: protein-pathway associations extracted from figures in published literature
Measurement: association by literature curation

ATM- and ATR-mediated pathways in the presence of damaged DNA (Pathway Figure Optical Character Recognition, )

Genes (8):
ATM, ATR, CDK1, H2AX, TOPBP1, TP53, TP73, WEE1

Study: PMC10453069
Link: https://pfocr.wikipathways.org/figures/PMC10453069__F2.html
